# ZNF628 (zinc finger protein 628)

Organism: Homo sapiens
Source: ChEA3 tissue library, colon
Content: genes co-expressed with the factor in samples of this tissue

Co-expressed genes (300):
RP11-542C16.2, RP11-108F13.2, CFAP184, RIMKLBP1, CYP2A7, FMO9P, FBXO47, NANOS3, ANKRD34A, FRG1FP, CLUL1, PCDHA6, TMEM267, NRTN, TPO, FAM178B, EIF1P3, DBP, RP11-231P20.6, HOXD12, EIF5AP2, CTD-3035D6.1, CH17-385C13.2, RP11-101E3.5, EN1,
SUGT1P2, TMPRSS11BNL, H2BC19P, DDO, KB-226F1.4, ROM1, RBMX2, DLX3, RP11-51L5.5, RAMAC, MAP9, AOC4P, ITGB1BP2, FBXL9P, SLC25A27, CEP19, CTD-2207O23.12, KCNQ4, B9D1, LIN37, RP11-488C13.1, PELO, PRELID3A, CCDC22, PLA2G5,
CFAP91, NAP1L5, TREM2, ST20-MTHFS, TTLL11, SCARF2, RP11-339B9.1, H2BP2, PRICKLE4, RP11-89K11.1, CAMK1, HSPA13, FAH, KLHL11, CSTL1, RP11-680E19.1, AMZ2P1, INSYN1, CA5BP1, APOO, CCNL1, SKIC3, POMZP3, DIABLO, ADAM11,
ZNF653, REEP1, AC098614.2, EGFEM1P, B4GAT1, NAP1L1P1, MRPL14, CX3CL1, SHF, NEFH, MTND4P30, CTD-2349B8.1, DNAJB12, OSER1, SLFN12, RP11-303G3.10, RP1-81D8.6, RP11-373F14.1, RP11-317P15.6, RAB3A, TRAPPC2P7, AB019438.66, AC004866.1, AC005042.1, AC005176.1,
AC005176.3, AC006133.3, AC006499.9, AC007274.5, AC007322.5, AC008622.1, AC008641.1, AC009121.1, AC010154.2, AC010518.3, AC011380.1, AC012363.1, AC015818.6, AC016734.1, AC018902.1, AC022210.1, AC023274.4, AC026449.1, AC055866.1, AC063956.1, AC063956.2, AC069157.1, AC069499.1, AC073130.2, AC097463.2,
AC098784.1, AC104581.1, AC105009.1, AC137675.1, AF196972.10, AL049872.1, AL135842.1, AL138751.1, AL158839.1, AL162426.1, AL356135.1, AP000350.8, AP001888.1, BTG4P1, CDY12P, CDY13P, CDY15P, CDY8P, CH17-184J24.2, CH17-184J24.3, CH17-184J24.4, CH17-184J24.5, CH17-220P3.1, CH17-220P3.2, CH17-220P3.3,
CH17-223I5.7, CR759815.1, CR847794.1, CT476828.1, CT476828.10, CT476828.12, CT476828.13, CT476828.14, CT476828.15, CT476828.16, CT476828.17, CT476828.18, CT476828.19, CT476828.2, CT476828.23, CT476828.24, CT476828.25, CT476828.3, CT476828.4, CT476828.6, CT476828.7, CT476828.8, CT476828.9, CTA-125H2.3, CTD-2057D4.2,
CTD-2151L9.2, CTD-2194M22.1, CTD-2526L21.2, CTD-3093M3.1, CYP3A137P, CYP3A54P, DEFB105B, DEFB113, DNAJC19P2, FAM90A22, GNG5P1, GPM6BP1, GPM6BP2, GPM6BP3, GU182338.2, GU182339.6, GU182343.5, GU182351.11, GU182354.3, GU182358.3, HLA-DQB3, HLA-N, HPRT1P3, HSFY7P, HSFY8P,
IGHD1-1, IGHD1-14, IGHD1-20, IGHD1-26, IGHD1-7, IGHD1OR15-1A, IGHD1OR15-1B, IGHD2-21, IGHD2OR15-2A, IGHD2OR15-2B, IGHD3OR15-3A, IGHD3OR15-3B, IGHD4-11, IGHD4-17, IGHD4-23, IGHD4-4, IGHD4OR15-4A, IGHD4OR15-4B, IGHD5-12, IGHD5-18, IGHD5-24, IGHD5-5, IGHD5OR15-5A, IGHD5OR15-5B, IGHD6-13,
IGHD6-19, IGHD6-25, IGHD6-6, IGHD7-27, IGHV1OR16-2, IGHVII-1-1, IGHVII-15-1, IGHVII-46-1, IGHVII-49-1, IGHVII-62-1, IGHVII-67-1, IGHVIII-22-2, IGHVIII-25-1, IGHVIII-26-1, IGHVIII-5-2, IGHVIII-67-2, IGHVIII-67-3, IGKV3-34, IGKV3D-34, IGLV3-31, KRT18P53, KRTAP19-10P, KRTAP19-11P, KRTAP19-9P, KRTAP9-10P,
MTCO1P44, MTCO3P46, MTND1P1, MTND2P3, MTND4LP25, NMTRS-TGA3-1, OR4X7P, OR8I4P, PNPLA4P1, PRAMEF28P, PRELID3BP2, RBBP4P6, REXO1L10P, REXO1L11P, RP1-197O17.3, RP1-66C13.1, RP1-66C13.2, RP11-1118M6.2, RP11-1236K1.11, RP11-139F9.1, RP11-144A16.4, RP11-145M9.2, RP11-147B8.3, RP11-157B13.1, RP11-157B13.10,
RP11-157B13.14, RP11-22K10.1, RP11-23E10.5, RP11-248E9.4, RP11-27G13.5, RP11-295P22.3, RP11-296L20.1, RP11-309H21.4, RP11-31A23.1, RP11-324E6.8, RP11-32B5.4, RP11-331O9.2, RP11-344N17.2, RP11-366N18.5, RP11-373F14.2, RP11-390C19.1, RP11-395E19.5, RP11-408E5.8, RP11-432M8.4, RP11-443C10.3, RP11-450H5.4, RP11-467N20.11, RP11-467N20.6, RP11-467N20.7, RP11-467N20.8
